# positive regulation of cytokine production

Organism: Canis lupus familiaris
Source: Gene Ontology annotations
Aspect: biological process
Evidence codes: IBA biological aspect of ancestor; IEA electronic annotation; ISS sequence or structural similarity

Any process that activates or increases the frequency, rate or extent of production of a cytokine.

Genes annotated directly (2):
- CASP4 (caspase 4, apoptosis-related cysteine peptidase): involved in, ISS
- IL10 (interleukin 10): involved in, ISS

Genes annotated directly: involved in, IEA (38):
HTR2B, MIF, TXK, FGR, HAVCR2, CD160, TNF, C1QTNF3, SCAMP5, CD14, HILPDA, AGPAT2, TLR9, NFAM1, EREG, IL1A, AGPAT1, CRTAM, CADM1, INS, ARFGAP2, ADRA2A, TNFSF4, AGT, A0A8I3NKA3,
NOD1, CARD9, CD276, GLMN, IL26, IFNG, S100A13, BATF, HSPD1, PLA2R1, BCL10, RIPK2, FADD

Genes annotated directly: involved in, IBA; IEA (4):
IL15, IL21, IL33, LURAP1

Further genes annotated to more specific terms (218):
HIF1A, CARD11, TRIM16, AFAP1L2, CLU, SECTM1, CD226, AKIRIN2, EGR1, TIGIT, DRD2, DHX9, ZNF580, CCR2, GDF2, TBX21, CSF2, IL6, SETD4, RAB1A, ZCCHC3, CEBPG, HMGB2, POLR3A, LBP,
F2RL1, IRF1, IL27, GATA3, PTPRC, INAVA, IL2, PRG3, IL6R, SEMA7A, IL17RA, NLRP10, DDIT3, PYCARD, ARHGEF2, CEBPB, FRMD8, DDX1, TRIM65, PSEN1, ARNT, SERPINF2, POLR3F, A0A8I3Q4C9, TBK1,
LACC1, CXCL17, NR1H4, FCER1G, IL18R1, LY9, POLR3D, PIBF1, ISL1, DHX33, RARA, TRIM28, IKBKE, B2M, TNFRSF14, EIF2AK3, CHIA, FCGR1A, AIRE, CHUK, LEP, HSP90AA1, TIRAP, MALT1, SLAMF1,
CD34, C3AR1, IL23A, IL17D, APPL1, CGAS, GSDMD, GATA4, IL18, PLCG2, GSK3B, DEFB124, DDX21, STOML2, CD200, SELENOK, PNP, CD28, CCR7, TANK, FZD5, CD2, TLR7, CARD8, TICAM1,
IL12A, STAT3, MEFV, THBS1, CD74, RSAD2, PBLD, OAS1, C5, ZFPM1, F2R, BRCA1, PRKCZ, A0A8I3MKX3, CD84, PANX3, FERMT1, PANX1, IL12RB2, GAPDH, MIR324, NLRP1, NOS2, LY96, MMP8,
FFAR2, HK1, APOA2, RIOK3, PHB1, RUNX1, CSF1R, C3, ATP6AP2, TLR1, SORL1, IL12RB1, IL23R, USP50, TRAF3IP3, IL1RAP, SYK, SULF2, IL17RB, TOMM70, ISG15, IL12B, EPHB2, DHX58, SPHK2,
HMGB1, DHX35, TSLP, TLR2, SERPINE1, TRAF2, HPSE, ZC3HAV1, IL16, ANXA1, MYD88, TLR3, TRPV4, TLR4, CD6, NOD2, SETD2, SULF1, IL13, CD40LG, IL17RE, NMBR, TMED10, IL17F, DUOX1,
MAPK13, OAS2, IL17REL, PRKD2, RELA, IL4R, DHX36, RIPK1, ZBTB7B, CLEC7A, CRLF2, IRF3, TGFB1, CCBE1, TWIST1, ADAM10, DENND1B, CD36, P2RX7, WNT5A, KIT, AIF1, ARFGEF2, PTPN22, TLR8,
IRAK1, FCGR2B, TICAM2, IL1B, C5AR1, PANX2, OAS3, JAK2, POLR3B, TNFRSF8, IL9, ZP3, POLR3C, MAVS, LUM, POU2F2, NR4A3, ATF4

Identifier: GO:0001819
Synonyms: up regulation of cytokine production; up-regulation of cytokine production; upregulation of cytokine production
Parent terms: is a regulation of cytokine production; is a positive regulation of gene expression; is a positive regulation of multicellular organismal process
Regulates: positively regulates cytokine production
Child terms with annotated genes: positive regulation of cytokine production involved in immune response (34); positive regulation of vascular endothelial growth factor production (19); positive regulation of type I interferon production (48); positive regulation of chemokine production (40); positive regulation of granulocyte macrophage colony-stimulating factor production (7); positive regulation of type II interferon production (32); positive regulation of interleukin-1 production (35); positive regulation of interleukin-10 production (20); positive regulation of interleukin-12 production (15); positive regulation of interleukin-13 production (6); positive regulation of interleukin-17 production (13); positive regulation of interleukin-18 production (1); positive regulation of interleukin-2 production (13); positive regulation of interleukin-23 production (4); positive regulation of interleukin-4 production (10); positive regulation of interleukin-5 production (7); positive regulation of interleukin-6 production (50); positive regulation of interleukin-8 production (39); positive regulation of transforming growth factor beta production (5); positive regulation of fibroblast growth factor production (1); positive regulation of cytokine production involved in inflammatory response (16); positive regulation of glial cell-derived neurotrophic factor production (2); positive regulation of macrophage colony-stimulating factor production (2); positive regulation of tumor necrosis factor superfamily cytokine production (51)
